Organism: Mus musculus
Source: miEAA, NPInter mature

microRNAs (6):
mmu-miR-10a-3p, mmu-miR-323-3p, mmu-miR-151-3p, mmu-miR-31-3p, mmu-miR-10b-3p, mmu-miR-345-3p

microRNA set: Actg1
